autosomal recessive intellectual developmental disorder 83
Xenopus laevis, Alliance of Genome Resources disease annotations

An autosomal recessive intellectual developmental disorder characterized by global developmental delay with mildly delayed walking (by a few years), mild to moderate intellectual disability, and poor or absent speech that has material basis in homozygous or compound heterozygous mutation in the KICS2 gene on chromosome 12q14.

Identifier: DOID:0061114
Synonyms: MRT83
Parent terms: is a autosomal recessive intellectual developmental disorder
Evidence codes: IEA electronic annotation

Associated genes (2):
- kics2.S (KICSTOR subunit 2 S homeolog): implicated via orthology, IEA based on KICS2 (Hsa)
- kics2.L (KICSTOR subunit 2 L homeolog): implicated via orthology, IEA based on KICS2 (Hsa)
